locomotory exploration behavior
Homo sapiens, Gene Ontology annotations

The specific movement from place to place of an organism in response to a novel environment.

Identifier: GO:0035641
Parent terms: is a locomotory behavior; is a exploration behavior
Aspect: biological process
Evidence codes: IEA electronic annotation; IMP mutant phenotype; ISS sequence or structural similarity

Genes annotated directly (3):
- APOE (apolipoprotein E): involved in, IMP PMID:24412220
- ATP1A2 (ATPase Na+/K+ transporting subunit alpha 2): involved in, ISS; IEA
- DRD4 (dopamine receptor D4): involved in, ISS; IEA

Genes annotated directly: involved in, IEA (7):
BLOC1S6 CRBN DLG4 LRRK2 NLGN2 PENK TUBA1A
